Organism: Homo sapiens
Source: DisGeNET, all sources
Class: Disease or Syndrome

Score 0.1 to 0.3 (21):
COX6A1 DYNC1H1 EGR2 GARS1 GJB1 LMNA MPZ NEFL PMP22 MTMR2 FIG4 MFN2 SLC12A6 NDRG1 KIF1B GDAP1 DHTKD1 SH3TC2 SBF2 LRSAM1 FGD4

Disease: Hereditary motor and sensory neuropathy, types I-IV
UMLS: C1408182
